Phenotype: anterior neural keel
Species: Danio rerio
Database: ZFIN single-gene phenotypes, by affected structure or process
Description: Rostral portion of the neural keel.  Develops into the anterior neural rod.
Identifier: ZFA:0007024
Parent terms: is a anatomical entity; is a portion of tissue; part of neural keel
Child terms with annotated genes: optic primordium (12); forebrain neural keel (8)
Aspect: zebrafish anatomy

Genes whose perturbation gives this phenotype (3):
- arnt2 (aryl hydrocarbon receptor nuclear translocator 2): (neuron projection decreased amount) WT + MO2-arnt2 ZDB-PUB-090112-1
- cdh2 (cadherin 2, type 1, N-cadherin (neuronal)): (flat) cdh2<tb8/+>; cdh2<tm101/+> ZDB-PUB-070912-10; (increased width) cdh2<tb8/+>; cdh2<tm101/+> ZDB-PUB-070912-10; (increased width) cdh2<tb8/tb8> ZDB-PUB-070912-10; 3 more
- tcf7l1a (transcription factor 7 like 1a): (decreased amount) tcf7l1a<m881/m881> ZDB-PUB-190220-2

Further genes annotated to more specific terms (17):
- marchf5 (membrane-associated ring finger (C3HC4) 5)
- racgap1 (Rac GTPase activating protein 1)
- LOC101883808 (kelch domain-containing protein 1)
- tnfsf18 (TNF superfamily member 18)
- rax (retina and anterior neural fold homeobox)
- aurka (aurora kinase A)
- vrtn (vertebrae development associated)
- gdf6a (growth differentiation factor 6a)
- nanog (nanog homeobox)
- alcamb (activated leukocyte cell adhesion molecule b)
- nolc1 (nucleolar and coiled-body phosphoprotein 1)
- prr7 (proline rich 7 (synaptic))
- chsy1 (chondroitin sulfate synthase 1)
- sinup (siaz-interacting nuclear protein)
- rps19 (ribosomal protein S19)
- bptf (bromodomain PHD finger transcription factor)
- fzd5 (frizzled class receptor 5)
